Organism: Mus musculus
Source: MSigDB 2026.2.Mm, GO biological process

Members (12):
Pld4 Tasl Ddx3x Scimp Pik3ap1 Tlr7 Havcr2 Unc93b1 Rsad2 Ptpn22 Treml4 Slc15a4

Gene list: GOBP_TOLL_LIKE_RECEPTOR_7_SIGNALING_PATHWAY
toll-like receptor 7 signaling pathway
Exact source: GO:0034154
